Organism: Mus musculus
Source: Alliance of Genome Resources curated wild-type expression
Aspect: anatomical structure

Genes expressed here (280):
- Acvr1b: (TS11, RNA in situ) PMID:9512518
- Adcy8 (adenylate cyclase 8): (TS12, RNA in situ) PMID:22008794; (TS14, RNA in situ) PMID:22008794
- Afp: (TS12, RT-PCR) PMID:8682297; (TS11, RNA in situ) PMID:10603343
- Ahnak (AHNAK nucleoprotein): (TS13, immunohistochemistry) PMID:14516657
- AI661453: (TS13, RNA in situ) PMID:22008794
- Alcam: (TS14, RNA in situ) PMID:22008794
- Aldh1a2: (TS14, RNA in situ) PMID:36028102
- Amot: (TS10, RNA in situ) PMID:10328927
- Ankrd33b: (TS13, RNA in situ) PMID:22008794; (TS14, RNA in situ) PMID:22008794
- Anxa4: (TS15, immunohistochemistry) PMID:17328885; (TS12, immunohistochemistry) PMID:17328885
- Apela (apelin receptor early endogenous ligand): (TS13, RNA in situ) PMID:22008794
- Apoe (apolipoprotein E): (TS13, RNA in situ) PMID:21362171
- Arf4: (TS13, knock-in reporter) PMID:24586199
- Arg1: (TS13, RNA in situ) PMID:17683524; (TS13, RNA in situ) PMID:18973680
- Arl13b: (TS12, immunohistochemistry) PMID:31887266
- Arl6: (TS11, RNA in situ) PMID:16172987
- Bicc1: (TS12, RNA in situ) PMID:11231089
- Bmp2: (TS11, RNA in situ) PMID:11401407; (TS09, RNA in situ) PMID:11401407; 2 more
- Bmp4: (TS19, knock-in reporter) PMID:10457010
- Bmp7: (TS11, RNA in situ) PMID:19393343; (TS13, RNA in situ) PMID:7605753
- Bmpr1a: (TS11, RT-PCR) PMID:9303341
- Bmpr1b: (TS14, RNA in situ) PMID:19393343
- Bmpr2: (TS11, RT-PCR) PMID:9303341
- Bnipl: (TS15, RNA in situ) PMID:17328885; (TS12, RNA in situ) PMID:17328885
- C2cd4b: (TS13, RNA in situ) PMID:21362171
- Cacna1b: (TS15, RNA in situ) PMID:17328885; (TS12, RNA in situ) PMID:17328885
- Ccdc198: (TS13, RNA in situ) PMID:17683524
- Ccn5: (TS11, immunohistochemistry) PMID:22926930; (TS09, immunohistochemistry) PMID:22926930
- Ccnd2 (cyclin D2): (TS11, RT-PCR) PMID:9603423
- Ccne1: (TS09, immunohistochemistry) PMID:12972599
- Cd276: (TS13, RNA in situ) PMID:18973680
- Cd2ap: (TS12, immunohistochemistry) PMID:18177421; (TS10, immunohistochemistry) PMID:18177421
- Cdcp1: (TS15, RNA in situ) PMID:17328885; (TS12, RNA in situ) PMID:17328885
- Cdh1: (TS11, immunohistochemistry) PMID:18172007; (TS11, immunohistochemistry) PMID:32521258; 10 more
- Cdh3: (TS12, immunohistochemistry) PMID:3539943
- Cdo1: (TS14, RNA in situ) PMID:22008794; (TS12, RNA in situ) PMID:22008794
- Cdx2: (TS15, immunohistochemistry) PMID:19097184
- Celsr1: (TS12, RNA in situ) PMID:9858697
- Cer1: (TS09, RNA in situ) PMID:11566865; (TS10, RNA in situ) PMID:11566865; 13 more
- Chst15: (TS11, RNA in situ) PMID:21553379; (TS12, RNA in situ) PMID:17051481
- Cited2: (TS10, RNA in situ) PMID:9533950; (TS11, RNA in situ) PMID:9533950
- Cldn4: (TS11, RNA in situ) PMID:18973680; (TS13, RNA in situ) PMID:18973680
- Cldn6: (TS13, RNA in situ) PMID:18213590; (TS15, RNA in situ) PMID:20533405; 2 more
- Cldn8: (TS12, immunohistochemistry) PMID:17328885; (TS15, immunohistochemistry) PMID:17328885
- Cldn9: (TS13, RNA in situ) PMID:17683524
- Clic6: (TS15, RNA in situ) PMID:17328885; (TS12, RNA in situ) PMID:17328885
- Clu: (TS13, RNA in situ) PMID:22008794; (TS12, RNA in situ) PMID:22008794
- Col4a1: (TS11, RNA in situ) PMID:15895400
- Cpm: (TS13, RNA in situ) PMID:18973680; (TS11, RNA in situ) PMID:18973680
- Cpn1: (TS11, RNA in situ) PMID:18973680; (TS13, RNA in situ) PMID:17683524; 3 more
- Cripto: (TS11, RNA in situ) PMID:7916676
- Crybg1: (TS11, RNA in situ) PMID:22008794; (TS12, RNA in situ) PMID:22008794; 1 more
- Ctnna1: (TS12, immunohistochemistry) PMID:8821035
- Ctnnb1: (TS12, immunohistochemistry) PMID:8821035
- Cubn: (TS11, immunohistochemistry) PMID:14983511; (TS12, immunohistochemistry) PMID:14983511; 1 more
- Cyp17a1: (TS10, immunohistochemistry) PMID:15169901
- Cyp26a1: (TS11, RNA in situ) PMID:9250660; (TS08, RNA in situ) PMID:9250660; 2 more
- Ddo: (TS11, RNA in situ) PMID:22008794
- Dkk1: (TS12, RNA in situ) PMID:9450748; (TS12, RNA in situ) PMID:11820816; 4 more
- Dmgdh: (TS11, RNA in situ) PMID:22008794
- Dsg2: (TS12, immunohistochemistry) PMID:17328885; (TS15, immunohistochemistry) PMID:17328885
- Dsp: (TS11, RNA in situ) PMID:17576135
- Efhd2: (TS13, RNA in situ) PMID:18973680
- Efna3: (TS10, RNA in situ) PMID:16466970
- Egr1: (TS13, RNA in situ) PMID:7609158
- Ell3: (TS12, RNA in situ) PMID:17328885; (TS15, RNA in situ) PMID:17328885
- Emb: (TS12, RNA in situ) PMID:14613977
- Eomes: (TS12, immunohistochemistry) PMID:21763783
- Epcam (epithelial cell adhesion molecule): (TS15, immunohistochemistry) PMID:19097184
- Epha1: (TS11, RNA in situ) PMID:16466970
- Epha2: (TS11, RNA in situ) PMID:17576135; (TS10, RNA in situ) PMID:17576135
- Epo: (TS12, immunohistochemistry); (TS11, immunohistochemistry); 1 more
- Epor: (TS11, immunohistochemistry); (TS08, immunohistochemistry); 1 more
- Eras: (TS11, RT-PCR) PMID:26269429; (TS11, western) PMID:26269429
- Esrp1: (TS15, RNA in situ) PMID:20533405; (TS15, RNA in situ) PMID:17328885; 4 more
- Ess2 (ess-2 splicing factor): (TS17, RNA in situ) PMID:9499415
- Evx1: (TS11, RNA in situ) PMID:7669696; (TS10, RNA in situ) PMID:1349539
- F3: (TS11, immunohistochemistry) PMID:16409465
- Fabp2 (fatty acid binding protein 2, intestinal): (TS11, RT-PCR) PMID:10725233
- Fam20c: (TS12, RNA in situ) PMID:22008794
- Fgf3: (TS12, RNA in situ) PMID:19619645
- Fgf5: (TS10, RNA in situ) PMID:1794311; (TS11, RNA in situ) PMID:1794311
- Fgf8: (TS11, RNA in situ) PMID:17697936; (TS12, immunohistochemistry) PMID:10373120; 3 more
- Fhl2: (TS13, RNA in situ) PMID:21362171
- Flcn: (TS13, RNA in situ) PMID:19850877; (TS12, RNA in situ) PMID:19850877; 2 more
- Flrt3: (TS13, RNA in situ) PMID:18448090
- Fn1: (TS13, RNA in situ) PMID:26845241; (TS11, immunohistochemistry) PMID:8937746; 1 more
- Fndc3c1: (TS13, RNA in situ) PMID:17683524
- Foxa1: (TS15, RNA in situ) PMID:21331042; (TS15, RNA in situ) PMID:8187630; 10 more
- Foxa2: (TS12, RNA in situ) PMID:18697220; (TS12, RNA in situ) PMID:8306889; 21 more
- Foxa3: (TS14, RNA in situ) PMID:8187630
- Foxd1: (TS13, RNA in situ) PMID:22008794
- Foxd4: (TS11, RNA in situ) PMID:8530406
- Foxg1: (TS12, knock-in reporter) PMID:10498272
- Foxh1: (TS12, RNA in situ) PMID:12642485; (TS08, RNA in situ) PMID:10349617; 1 more
- Foxi3: (TS11, RNA in situ) PMID:15376323
- Frzb (frizzled-related protein): (TS11, RNA in situ) PMID:9178261; (TS11, RNA in situ) PMID:9118218
- Fstl1: (TS10, RNA in situ) PMID:17129766
- Fzd7: (TS11, RNA in situ) PMID:17576136
- Gabpb1: (TS13, RNA in situ) PMID:17683524
- Galt: (TS13, RNA in situ) PMID:18973680
- Gata3: (TS12, RNA in situ) PMID:10631184
- Gata4: (TS11, immunohistochemistry) PMID:35608036
- Gbx2: (TS11, RNA in situ) PMID:8601031; (TS11, RNA in situ) PMID:12799077
- Gja1: (TS10, immunohistochemistry) PMID:1315676
- Golgb1: (TS13, immunohistochemistry) PMID:24586199
- Gpc3: (TS13, RNA in situ) PMID:17107664
- Gprc5c: (TS12, RNA in situ) PMID:17328885; (TS15, RNA in situ) PMID:17328885
- Gpx2: (TS13, RNA in situ) PMID:18973680
- Gpx4: (TS12, RNA in situ) PMID:16684775; (TS11, RNA in situ) PMID:16458079; 1 more
- Grik3 (glutamate receptor, ionotropic, kainate 3): (TS11, RNA in situ) PMID:22008794
- Gsc: (TS15, knock-in reporter) PMID:17127040; (TS10, RNA in situ) PMID:17127040; 3 more
- Gsn (gelsolin): (TS13, RNA in situ) PMID:22008794; (TS11, RNA in situ) PMID:22008794; 1 more
- Gtf2ird1: (TS08, immunohistochemistry) PMID:12971990; (TS09, immunohistochemistry) PMID:12971990
- H13: (TS09, RNA in situ) PMID:12972007
- H19: (TS11, RNA in situ) PMID:11084655
- H1f10: (TS10, immunohistochemistry) PMID:28766996
- Habp2: (TS13, RNA in situ) PMID:17683524
- Hes1: (TS13, RNA in situ) PMID:19609448
- Hesx1: (TS10, RNA in situ) PMID:8939602; (TS10, RNA in situ) PMID:8565852; 3 more
- Hhex: (TS10, RNA in situ) PMID:9389666; (TS12, RNA in situ) PMID:9389666; 2 more
- Hkdc1: (TS13, RNA in situ) PMID:19382941
- Hmga1: (TS13, RNA in situ) PMID:8957086
- Hnf1b: (TS12, knock-in reporter) PMID:10518496
- Hnf4a (hepatic nuclear factor 4, alpha): (TS13, RNA in situ) PMID:8052626
- Hoxb1: (TS15, RNA in situ) PMID:1983472
- Hspg2: (TS11, immunohistochemistry) PMID:11084655; (TS11, RNA in situ) PMID:15895400
- Id1 (inhibitor of DNA binding 1, HLH protein): (TS10, RNA in situ) PMID:8405673; (TS11, RNA in situ) PMID:8989524; 1 more
- Ifitm3: (TS12, immunohistochemistry) PMID:23639725; (TS13, immunohistochemistry) PMID:23639725
- Igf2r: (TS09, knock-in reporter) PMID:9076684
- Igfbp3: (TS13, RNA in situ) PMID:18973680; (TS11, RNA in situ) PMID:18973680
- Igfbp5: (TS13, RNA in situ) PMID:22008794; (TS15, RNA in situ) PMID:17328885; 3 more
- Irf6: (TS13, RNA in situ) PMID:21362171
- Isl1: (TS17, immunohistochemistry) PMID:22826212
- Ism1: (TS13, RNA in situ) PMID:22008794; (TS12, RNA in situ) PMID:22008794
- Itga3: (TS11, RNA in situ) PMID:18973680; (TS13, RNA in situ) PMID:18973680
- Itga6: (TS11, RT-PCR) PMID:8573717
- Itgb1: (TS09, immunohistochemistry) PMID:21670148; (TS11, immunohistochemistry) PMID:8070623
- Jade1: (TS11, knock-in reporter) PMID:14612400
- Jag1 (jagged 1): (TS11, RNA in situ) PMID:9108364
- Kdelr3: (TS13, RNA in situ) PMID:22008794; (TS12, RNA in situ) PMID:22008794
- Kdr (kinase insert domain protein receptor): (TS10, RT-PCR) PMID:24131634
- Kitl: (TS11, RNA in situ) PMID:1811937
- Klf16: (TS12, RNA in situ) PMID:11744383
- Klf5: (TS11, RNA in situ) PMID:17576135
- Krt7: (TS15, immunohistochemistry) PMID:17328885; (TS13, RNA in situ) PMID:22008794; 2 more
- Ksr1: (TS09, immunohistochemistry) PMID:12133899
- Lama1: (TS11, RNA in situ) PMID:15895400
- Lamb1: (TS11, RNA in situ) PMID:15895400
- Lbh: (TS11, RNA in situ) PMID:11336496
- Lhx1: (TS11, knock-in reporter) PMID:26494787; (TS10, immunohistochemistry) PMID:10328927
- Lin28a: (TS09, immunohistochemistry) PMID:14643679
- Lmo4: (TS11, RNA in situ) PMID:10512198
- Lpar3: (TS12, RNA in situ) PMID:22008794; (TS14, RNA in situ) PMID:22008794; 1 more
- Lrp2: (TS13, immunohistochemistry) PMID:24586199
- Lypd6b: (TS11, RNA in situ) PMID:22008794
- Mcrs1 (microspherule protein 1): (TS09, knock-in reporter) PMID:31671403; (TS11, knock-in reporter) PMID:31671403
- Meis2: (TS13, immunohistochemistry) PMID:34124068; (TS13, RNA in situ) PMID:34124068
- Mgat1: (TS10, RNA in situ) PMID:8563140
- Mir218-1: (TS13, RT-PCR) PMID:19913497
- Mir218-2: (TS13, RT-PCR) PMID:19913497
- Mir495 (microRNA 495): (TS13, RT-PCR) PMID:19913497
- Mki67: (TS11, immunohistochemistry) PMID:18948350
- Mmp15: (TS13, RNA in situ) PMID:22008794; (TS12, RNA in situ) PMID:22008794
- Mnx1: (TS14, RNA in situ) PMID:22008794; (TS13, RNA in situ) PMID:22008794; 2 more
- Mogat2: (TS13, RNA in situ) PMID:17683524
- Moxd1: (TS14, RNA in situ) PMID:22008794
- Mtf2: (TS11, RNA in situ) PMID:17266133
- Mybl2: (TS11, RNA in situ) PMID:8808690
- Ndrg1: (TS13, RNA in situ) PMID:22008794
- Nepn: (TS12, RNA in situ) PMID:17328885; (TS12, RNA in situ) PMID:17683524; 1 more
- Nfe2l1: (TS09, RNA in situ) PMID:9087432
- Nhlrc2: (TS11, knock-in reporter) PMID:35258166
- Nid1: (TS11, RNA in situ) PMID:10639489
- Nid2: (TS11, RNA in situ) PMID:15895400
- Nkx2-6: (TS12, RNA in situ) PMID:9545560
- Nkx2-9 (NK2 homeobox 9): (TS11, RNA in situ) PMID:9545546; (TS10, RNA in situ) PMID:9545546
- Npnt: (TS15, RNA in situ) PMID:17328885; (TS12, RNA in situ) PMID:17328885
- Nr5a2: (TS11, RNA in situ) PMID:12972592
- Nudt18: (TS13, RNA in situ) PMID:22008794
- Osbpl5: (TS14, RNA in situ) PMID:22008794; (TS12, RNA in situ) PMID:22008794
- Otx2: (TS11, knock-in reporter) PMID:7588062; (TS11, RNA in situ) PMID:12915318; 7 more
- Ovol2: (TS12, knock-in reporter) PMID:16423343
- Pam16: (TS09, immunohistochemistry) PMID:12704206
- Parm1: (TS14, RNA in situ) PMID:22008794; (TS13, RNA in situ) PMID:22008794; 1 more
- Pax8: (TS11, immunohistochemistry) PMID:37191061
- Pcolce: (TS15, RNA in situ) PMID:18973680
- Pcsk6: (TS20, RNA in situ) PMID:9291583
- Phlda2: (TS13, RNA in situ) PMID:17683524
- Pkd1: (TS09, RNA in situ) PMID:10781953; (TS09, RNA in situ) PMID:10213389
- Pkd2: (TS09, RNA in situ) PMID:10781953; (TS12, immunohistochemistry) PMID:31887266
- Pkdcc (protein kinase domain containing, cytoplasmic): (TS12, RNA in situ) PMID:19097194; (TS15, knock-in reporter) PMID:19465597
- Pla2g7: (TS13, RNA in situ) PMID:18973680
- Plet1: (TS14, RNA in situ) PMID:22008794
- Pm20d1: (TS13, RNA in situ) PMID:22008794
- Podxl: (TS11, immunohistochemistry) PMID:15701716
- Popdc2: (TS11, knock-in reporter) PMID:18189275
- Porcn: (TS11, RNA in situ) PMID:21554866
- Pou3f1: (TS10, RT-PCR) PMID:24131634
- Ppp1r14a: (TS13, RNA in situ) PMID:18973680
- Prickle2 (prickle planar cell polarity protein 2): (TS12, RNA in situ) PMID:17937400
- Prtg: (TS13, RNA in situ) PMID:17683524
- Ptbp1: (TS11, immunohistochemistry) PMID:21423341; (TS11, knock-in reporter) PMID:21423341; 1 more
- Ptbp2: (TS11, immunohistochemistry) PMID:21423341
- Rab15: (TS12, RNA in situ) PMID:17328885; (TS15, RNA in situ) PMID:17328885
- Rac1: (TS11, RNA in situ) PMID:10030666
- Raet1e (retinoic acid early transcript 1E): (TS13, RNA in situ) PMID:18973680
- Rara: (TS11, RNA in situ) PMID:9097025; (TS09, RNA in situ) PMID:9097025
- Rarg: (TS11, RNA in situ) PMID:9097025; (TS09, RNA in situ) PMID:9097025; 1 more
- Rbm47 (RNA binding motif protein 47): (TS13, RNA in situ) PMID:26789794
- Reno1: (TS13, RNA in situ) PMID:18973680
- Rfx6: (TS14, RNA in situ) PMID:20040487
- Ric8a: (TS11, immunohistochemistry) PMID:21069829; (TS10, immunohistochemistry) PMID:21069829
- Ripk4: (TS15, RNA in situ) PMID:17328885; (TS12, RNA in situ) PMID:22008794
- Rnaseh2a: (TS11, immunohistochemistry) PMID:22579044
- Rnaseh2b: (TS11, immunohistochemistry) PMID:22579044
- Rnaseh2c: (TS11, immunohistochemistry) PMID:22579044
- Runx1: (TS13, knock-in reporter) PMID:23639725
- Sall1: (TS12, RNA in situ) PMID:11231076; (TS11, RNA in situ) PMID:11231076
- Sdsl: (TS13, RNA in situ) PMID:22008794; (TS12, RNA in situ) PMID:22008794
- Sel1l3: (TS13, RNA in situ) PMID:22008794; (TS11, RNA in situ) PMID:22008794; 1 more
- Sfrp5: (TS12, RNA in situ) PMID:12972006
- Sh3gl2: (TS12, RNA in situ) PMID:17328885; (TS15, RNA in situ) PMID:17328885
- Shh: (TS15, RNA in situ) PMID:32628936; (TS13, RNA in situ) PMID:15302604; 1 more
- Six1: (TS12, immunohistochemistry) PMID:20471971; (TS12, RNA in situ) PMID:20471971
- Slc2a3 (solute carrier family 2 (facilitated glucose transporter), member 3): (TS09, immunohistochemistry) PMID:18948350
- Smim22: (TS13, RNA in situ) PMID:22008794
- Smoc1 (SPARC related modular calcium binding 1): (TS13, RNA in situ) PMID:18973680
- Snai1: (TS13, RNA in situ) PMID:10655586
- Sowahb: (TS15, RNA in situ) PMID:17328885; (TS12, RNA in situ) PMID:17328885
- Sox17: (TS10, RNA in situ) PMID:11973269; (TS12, RNA in situ) PMID:18523156; 3 more
- Sox2: (TS15, immunohistochemistry) PMID:19097184; (TS11, RNA in situ) PMID:11566864; 2 more
- Sparc: (TS13, RNA in situ) PMID:2440898
- Spink1: (TS13, RNA in situ) PMID:17683524; (TS13, RNA in situ) PMID:22008794
- Spint1: (TS15, RNA in situ) PMID:17328885; (TS12, RNA in situ) PMID:17328885
- Spp2: (TS13, RNA in situ) PMID:17683524
- Srf: (TS09, immunohistochemistry) PMID:9799237; (TS11, immunohistochemistry) PMID:9799237
- St14: (TS15, RNA in situ) PMID:17328885; (TS12, RNA in situ) PMID:17328885
- Synpo: (TS14, RNA in situ) PMID:22008794
- T: (TS13, immunohistochemistry) PMID:16545989; (TS13, immunohistochemistry) PMID:8293872; 1 more
- Tbx1: (TS17, RNA in situ) PMID:14975726
- Tbx6: (TS11, RNA in situ) PMID:26593875
- Tcf7l1: (TS11, immunohistochemistry) PMID:14668413
- Tcf7l2: (TS11, RNA in situ) PMID:9784592; (TS10, RNA in situ) PMID:9784592
- Tead1: (TS13, immunohistochemistry) PMID:19004856; (TS17, immunohistochemistry) PMID:19004856
- Tgfb2: (TS15, RNA in situ) PMID:12815630
- Timeless: (TS11, RNA in situ) PMID:10903565; (TS11, RNA in situ) PMID:12875843
- Tipin (timeless interacting protein): (TS11, RNA in situ) PMID:12875843
- Tjp1: (TS11, immunohistochemistry) PMID:18172007
- Tjp2: (TS11, immunohistochemistry) PMID:18172007
- Tjp3: (TS11, immunohistochemistry) PMID:18172007
- Tle1: (TS12, RNA in situ) PMID:20108349
- Tle3 (transducin-like enhancer of split 3): (TS11, RNA in situ) PMID:8989517
- Tln1: (TS09, immunohistochemistry) PMID:21670148
- Tln2: (TS09, immunohistochemistry) PMID:21670148
- Tmem132a: (TS15, RNA in situ) PMID:35950911; (TS17, RNA in situ) PMID:35950911; 4 more
- Tmem158: (TS15, RNA in situ) PMID:16964279
- Tmem176a: (TS14, RNA in situ) PMID:22008794; (TS12, RNA in situ) PMID:22008794; 2 more
- Tmem176b: (TS12, RNA in situ) PMID:22008794; (TS13, RNA in situ) PMID:22008794; 1 more
- Tmprss2: (TS15, RNA in situ) PMID:17328885; (TS12, RNA in situ) PMID:17328885; 2 more
- Trap1a: (TS13, RNA in situ) PMID:17683524
- Trf (transferrin): (TS13, RNA in situ) PMID:22008794
- Trh: (TS11, RNA in situ) PMID:18973680
- Trp53inp1: (TS12, RNA in situ) PMID:22008794; (TS13, RNA in situ) PMID:22008794
- Ttc6: (TS14, RNA in situ) PMID:22008794; (TS13, RNA in situ) PMID:22008794; 1 more
- Ttr: (TS13, RNA in situ) PMID:17683524
- Twsg1 (twisted gastrulation BMP signaling modulator 1): (TS12, RNA in situ) PMID:15843411
- Usp22: (TS13, RNA in situ) PMID:17683524
- Vegfa: (TS11, RNA in situ) PMID:8573716; (TS10, RNA in situ) PMID:7647376; 1 more
- Vps26a: (TS13, RNA in situ) PMID:1638986
- Vtn: (TS11, RNA in situ) PMID:22008794; (TS15, RNA in situ) PMID:22008794; 3 more
- Wdr1: (TS15, RNA in situ) PMID:29654745
- Wfdc2: (TS13, RNA in situ) PMID:18973680
- Wtap: (TS11, knock-in reporter) PMID:18224709
- Yap1: (TS13, immunohistochemistry) PMID:19004856
- Zbtb16: (TS13, RNA in situ) PMID:7623123
- Zeb1: (TS11, knock-in reporter) PMID:16598713; (TS13, knock-in reporter) PMID:16598713
- Zeb2: (TS17, RNA in situ) PMID:15006694
- Zfp24: (TS11, RNA in situ) PMID:18096443; (TS09, RNA in situ) PMID:18096443
- Zscan10: (TS11, RNA in situ) PMID:16971461

Further genes annotated to more specific terms (175):
Acvr1, Aff1, Akr1a1, Akr1c19, Alb, Ankrd17, Ash2l, Atp6v0c, Bak1, Bax, Bhlhe40, Casp3, Casr, Ccdc117, Ccl21a, Ccl21b, Ccl21c, Ccnd1, Ccnd3, Cd44, Cdkn1a, Cdx1, Cdx4, Chi3l1, Chrd,
Cobl, Col1a1, Col1a2, Col2a1, Crabp2, Cxcl12, Cxcr4, Cyp26b1, Cyp26c1, Dmbt1, Dmrt2, Dppa3, Dusp9, Eda, Edn1, Efna1, Elof1, Etv5, Fam184b, Fbln1, Fgf10, Fgf15, Fgf16, Fgf4, Fgfr1,
Fgfr2, Fgfr3, Fgfr4, Foxe1, Foxn1, Foxp4, Foxq1, Furin, Fut4, Fzd5, Gad1, Gata6, Gcm2, Gli1, Gsc2, Hgf, Hipk2, Hoxa1, Hoxa3, Hoxb6, Hs6st1, Hs6st2, Hspa5, Htr2a, Id2,
Igf2, Jarid2, Kdm5b, Kit, Krt19, Lamp2, Larp1, Lcp1, Lemd3, Lims2, Lrig1, Map3k5, Mapk1, Mapk3, Mcc, Met, Mixl1, Mmachc, Mpzl2, Msx1, Msx2, Myorg, Nav2, Nbl1, Nck2,
Neurog3, Nkx2-1, Nkx2-3, Nkx2-5, Nkx6-2, Nog, Nptx2, Ntn1, Olfm1, Onecut1, Onecut2, Osr1, Pax1, Pax9, Pbx1, Pbxip1, Pcbd1, Pdgfa, Pdx1, Pitx1, Pitx2, Plpp3, Pls1, Pls3, Pomt1,
Pou5f1, Prdm1, Prdm4, Prkcz, Prox1, Prrx2, Ptch1, Pth, Ptpn12, Ptprn2, Pyy, Rab11a, Rab4a, Rab7, Rarb, Rbp1, Rdh10, Rdh5, Ret, Rhou, Rhox4b, Ripply3, Rtl3, Sall4, Scube3,
Sdc1, Set, Shisa2, Six2, Slc34a2, Smad3, Smim14, Smyd1, Snrk, Snx1, Sox11, Sox3, Sox4, Sox9, Sp5, Stx7, Taf4b, Tes, Tgif1, Tmem184a, Tshz1, Vangl2, Zic3, Zmiz1, Zmiz2

Structure: embryo endoderm
Identifier: EMAPA:16062
Parent terms: is a endoderm; part of embryo
Child terms with annotated genes: definitive endoderm (46); branchial arch endoderm (103); alimentary system endoderm (149); embryonic visceral endoderm (32)
